Organism: Homo sapiens
Source: DSigDB
Evidence: kinase inhibitor profiling, Roche panel

Targets (1):
- CDK8 (cyclin dependent kinase 8): Ki 1.99526 nM

Compound: Kinome_580
